# bile acid metabolic process

Organism: Homo sapiens
Source: Gene Ontology annotations
Aspect: biological process
Evidence codes: IBA biological aspect of ancestor; IDA direct assay; IEA electronic annotation; IMP mutant phenotype; ISS sequence or structural similarity; TAS traceable author statement

The chemical reactions and pathways involving bile acids, a group of steroid carboxylic acids occurring in bile, where they are present as the sodium salts of their amides with glycine or taurine.

Genes annotated directly (16):
- ABCB11 (ATP binding cassette subfamily B member 11): involved in, IMP PMID:20010382; IMP PMID:29507376; IDA PMID:32203132; ISS
- ACAA1 (acetyl-CoA acyltransferase 1): involved in, IMP PMID:2318981; ISS
- AKR1C1 (aldo-keto reductase family 1 member C1): involved in, IDA PMID:8486699
- AMACR (alpha-methylacyl-CoA racemase): involved in, IDA PMID:10655068; IBA
- BAAT (bile acid-CoA:amino acid N-acyltransferase): involved in, TAS; IBA
- CYP7A1 (cytochrome P450 family 7 subfamily A member 1): involved in, IEA
- GBA2 (glucosylceramidase beta 2): involved in, TAS PMID:11489889; IDA PMID:17105727
- NPC1 (NPC intracellular cholesterol transporter 1): involved in, ISS
- NR5A2 (nuclear receptor subfamily 5 group A member 2): acts upstream of, IDA PMID:21614002
- SCP2 (sterol carrier protein 2): involved in, ISS; IEA
- SLC27A2 (solute carrier family 27 member 2): involved in, IBA
- SLC27A5 (solute carrier family 27 member 5): involved in, IBA; IEA
- SULT2A1 (sulfotransferase family 2A member 1): involved in, IDA PMID:20102295
- UGT2A1 (UDP glucuronosyltransferase family 2 member A1 complex locus): involved in, IDA PMID:23756265
- UGT2A2 (UDP glucuronosyltransferase family 2 member A2): involved in, IDA PMID:23756265
- UGT2A3 (UDP glucuronosyltransferase family 2 member A3): involved in, IDA PMID:18523138; IDA PMID:19858781

Further genes annotated to more specific terms (19):
- CYP7B1 (cytochrome P450 family 7 subfamily B member 1)
- OSBPL6 (oxysterol binding protein like 6)
- ABCD3 (ATP binding cassette subfamily D member 3)
- AKR1D1 (aldo-keto reductase family 1 member D1)
- OSBPL3 (oxysterol binding protein like 3)
- OSBPL7 (oxysterol binding protein like 7)
- CYP39A1 (cytochrome P450 family 39 subfamily A member 1)
- ACOX2 (acyl-CoA oxidase 2)
- HSD17B10 (hydroxysteroid 17-beta dehydrogenase 10)
- OSBPL9 (oxysterol binding protein like 9)
- CYP27A1 (cytochrome P450 family 27 subfamily A member 1)
- OSBPL1A (oxysterol binding protein like 1A)
- CYP8B1 (cytochrome P450 family 8 subfamily B member 1)
- OSBPL2 (oxysterol binding protein like 2)
- OSBP (oxysterol binding protein)
- HSD3B7 (hydroxy-delta-5-steroid dehydrogenase, 3 beta- and steroid delta-isomerase 7)
- ACOT8 (acyl-CoA thioesterase 8)
- AKR1C4 (aldo-keto reductase family 1 member C4)
- CYP46A1 (cytochrome P450 family 46 subfamily A member 1)

Identifier: GO:0008206
Synonyms: bile acid metabolism
Parent terms: is a steroid metabolic process; is a monocarboxylic acid metabolic process
Child terms with annotated genes: bile acid conjugation (1); bile acid biosynthetic process (26)
